Gene set: RNA polymerase I complex
Species: Homo sapiens
Database: Harmonizome dataset GO Cellular Component Annotations 2025
Link: http://amigo.geneontology.org/amigo/term/GO:0005736
Set type: cellular component
Association: gene-cellular component associations from curated gene annotations
Measurement: association by literature curation

Genes (12):
- POLR2E (RNA polymerase II, I and III subunit E)
- POLR1A (RNA polymerase I subunit A)
- POLR1F (RNA polymerase I subunit F)
- POLR2H (RNA polymerase II, I and III subunit H)
- POLR1D (RNA polymerase I and III subunit D)
- POLR2F (RNA polymerase II, I and III subunit F)
- POLR2K (RNA polymerase II, I and III subunit K)
- POLR1B (RNA polymerase I subunit B)
- POLR1E (RNA polymerase I subunit E)
- POLR1G (RNA polymerase I subunit G)
- POLR2L (RNA polymerase II, I and III subunit L)
- POLR1H (RNA polymerase I subunit H)
